Organism: Mus musculus
Source: DoRothEA, low-confidence levels D and E
Confidence scale: A (highest, curated) to E (lowest, predicted from motifs or co-expression)

Confidence E, positive mode of regulation (508):
Pdgfb, C1qtnf6, Phtf1, Ost4, Sp7, Cdk11b, Ndp, Celsr3, Zfp69, Zfp623, Slc29a4, Wipf3, Zfp84, Prkn, Zkscan7, Zfp28, Gk2, Upk1b, Alyreffm1, Slco1a1, Tns2, Spata13, Cldn34d, Mecom, Ric8b,
Rspo3, Siglec15, Smim9, Serpina3n, Zcchc4, Slc26a4, Rab4b, Cdkl2, Mgat4c, Slco1a5, Ifi214, Nox3, Cldn34a, Pcdhb15, Magee2, Tmem74bos, Arhgef10l, Cystm1, Polr3h, Fam228b, Apobec2, Tmem71, Gtf3c1, Efnb3, Ssu72,
Ice2, Or2w1b, Acta2, Tns1, Serpina3a, Mars1, Armcx2, Ift38, Dcaf5, Ikzf2, Med17, Runx3, Ppp3ca, Parp12, Lrrc30, Or7e173, Magi2, Foxi1, Arpc2, Cerkl, Pex5l, Ttyh3, Zfp239, Figla, Csf1r,
Dnmt3b, Tarbp2, Zfp661, Rcn2, Duxf3, Uba1, Sh2d4b, Myoz2, Ccdc181, Cotl1, Vapa, Gmcl1, Dux, Elapor2, Atf2, Scd2, Myo16, Sorbs2, Akap11, Cpm, Pbx1, Ppp3cb, Sparc, Col6a3, Chst10,
Erbb3, Usp46, Col6a5, Lat2, Ctbp2, Ncbp3, Iqsec3, Zfp780b, Fcer1g, Bend5, Itfg1, Tas2r120, Scrn3, Serpina3c, Slc9a8, Kcnip3, Epcam, Zfp647, Xpnpep2, Zfp251, Bod1l, Plcb1, Dio1, Gtf3a, Sec16b,
Arhgef9, Ifi208, Vars2, Cibar1, Sfi1, Tsc22d3, Cd274, Serpina3b, Eomes, Cldn34b2, L3mbtl2, Pja1, Zfy1, Tceanc, Ppp1r12c, Mov10l1, Zscan26, Patj, Scn3b, Unc50, Macc1, Lix1l, Casp12, Msantd4, Ttc1,
Eif2ak2, Bhlhb9, Plppr2, Bltp1, Dmtn, Alg1, Dock1, Pde11a, Dcp1b, Hip1r, Map6, Fam13b, Fam107b, Zfp354c, Ints11, Psap, Itgb1bp1, Plekha7, Chd5, Lrrc24, Mybpc3, Gdi2, Osbpl8, Crnkl1, Zfp30,
Pi16, Lrif1, Chchd2, Atp1b2, Slc39a5, Nipsnap2, Stard3, Ssbp2, Or4m1, Fez2, Kcnmb3, Nhlrc2, Arl10, Tnfsf10, Ankrd17, Lipk, Ppp1r37, Pnpla1, Focad, Irs4, Tagln2, Glis3, Cldn34c4, Mterf1a, Siglece,
Lrrc49, Senp8, Rb1, Neurod4, Ccdc158, Drd2, Slc26a7, Scnn1b, Il11, Pigr, 4933411K16Rik, Hltf, Zfp180, Pdk3, Cstf2, Tpte, Ifi213, Harbi1, Cfap61, Homez, Scmh1, Osbpl3, Nfib, Serpina3k, Arx,
Rpn2, Ankrd6, Slc2a5, Sh2d2a, Scd4, Or7e176, Cldn34c2, Pwwp2a, Kif21a, Zfp260, Il24, Fgr, Zfp879, Met, Virma, Parp11, Atg13, Trim8, Prss55, Zfp329, Niban3, Pkd2l1, Hnrnpab, Wdr72, Cdh18,
Tfec, Nkain2, Hps6, Obi1, Bok, Nxpe3, Dennd10, Gopc, Asb18, Ptpro, Six3, Defb22, Ttyh1, Bmi1, Or7e175, Araf, Rab28, Wwc1, Pcdhb17, Mterf1b, Dnah6, Marveld2, Mug2, B3galnt1, Nkain1,
Ces5a, Csmd1, Serpina3j, Kcnmb2, Zfp236, Ccrl2, Steap2, Zfp382, Fkbp7, Gpx1, Chst14, Kdm3b, Arhgef1, Slc16a12, Atp6v0a2, Dtna, Evx2, Rtl9, Cldn34b1, Spata18, Spin4, Prkar1a, Adgrf3, Zfp637, Pparg,
Ccm2, Gabrq, Lipt1, Rftn2, Phldb1, Zfp39, Mtif2, Serpina3f, Synpo2, Cnpy4, Ptp4a1, Serpina6, Zfy2, Cpap, Gtf2e1, Mpp7, Meis1, Nfatc4, Wdr44, Gpsm3, Kbtbd6, Vps51, Ghrl, Or2w1, Tnrc6a,
Hjv, Stk11ip, Mtss1, Ncan, Ak5, Hint2, 6430571L13Rik, Peg3, Snrpn, Defb15, Alg2, Snrk, Foxp2, Bcas3, Isg15, Zfp445, Chrnb4, Extl2, Lmna, Rtbdn, Mea1, Reck, Hoxa2, Zfp365, Zfp280d,
Npr1, Hkdc1, Dnmt3c, Gad2, Nup93, Cela2a, Chd9, Serpina3i, Fgf12, Wdr25, Cldn34b3, Cldn34b4, Rbm26, Zfp14, Serpina3g, Lypd5, Psip1, Vti1a, Selp, Slc22a14, Spidr, Pou6f2, Rabl3, Zfp454, Zbtb49,
Klhl9, Nmt2, Tnf, BC017158, Zkscan3, Snrnp25, Zscan12, Gdf9, Alyref, Slco1a4, Hexim2, Kcnj6, Fam228a, Prickle1, Bcl2l14, Zfp37, Rida, Bcl11a, Tas2r136, Arpc5l, Lrrc2, Meaf6, Sec24b, Mageh1, Ezh1,
Runx1t1, Aqp1, Kif14, Sez6, Prr14l, Kif3a, Cldn34c1, Map10, Zkscan4, Tnk2, Capn6, Ralbp1, Cd226, Gda, Ubtfl1, Slc35f3, Bbs10, Fancf, Zdhhc23, Itsn2, Nkap, Zfp110, Serpina3m, Usp51, Cntnap4,
Dync2li1, Rarb, Pcp4, Uba5, Scamp1, Sez6l, Slmap, Mex3a, Wdcp, Pip4k2b, Eif3a, Adap1, Rxfp1, Ppfia2, Zfp369, Mug1, Kbtbd7, Dclre1a, Spata4, Zfp286, Taf1a, Atp6v1h, Zfp90, Or7e177, Nlrp2,
Trappc9, Mustn1, Tiparp, Cxxc4, Stat5a, Zfp74, Cd2, Maea, Gngt1, Atp11b, Arhgef18, Gin1, Svil, C87436, Slco1a6, Neto2, Gprc5b, Myh7b, Kctd14, Col4a3, Dzip3, Gabra3, Pop1, Chrm3, Dcn,
Slc36a1, Arhgef25, Spp2, Zscan20, Ube2k, Osbpl6, Arl14ep, Ppp1r14a, Dkk3, Cab39l, Zfp790, Ell, Ext2, Aifm2, Gnrhr, Garnl3, Map3k5, Exoc6, Or5ap2, Acadvl, Idh3a, Wnt4, Alyref2, Cald1, Cnot4,
Defb34, Lca5, Oosp2, Or7e174, Eipr1, Csf2ra, Ppfibp2, Acss3

Transcription factor: Zfp82 (zinc finger protein 82)
